# autosomal dominant intellectual developmental disorder 46

Organism: Rattus norvegicus
Source: Alliance of Genome Resources disease annotations
Evidence codes: IEA electronic annotation

An autosomal dominant intellectual developmental disorder that has material basis in heterozygous mutation in the KCNQ5 gene on chromosome 6q14.

Associated genes (1):
- Kcnq5 (potassium voltage-gated channel subfamily Q member 5): implicated via orthology, IEA based on KCNQ5 (Hsa)

Identifier: DOID:0080237
Synonyms: autosomal dominant mental retardation 46; INTELLECTUAL DISABILITY, AUTOSOMAL DOMINANT 46; KCNQ5-RELATED CONDITION; MRD46
Parent terms: is a autosomal dominant intellectual developmental disorder
